Gene list: SPIRAMIDE
Species: Homo sapiens
Database: Harmonizome dataset DGIdb Drug Targets 2026
Description: An azaspiro compound that consists of 1,3,8-triazaspiro[4.5]decan-4-one having a phenyl group attached to N-1 and a 3-(4-fluorophenoxy)propyl attached to N-8. Selective 5-HT antagonist, which binds to 5-HT2 sites as potently as spiperone but has lower affinity for 5-HT2C receptors. Also a high affinity D2 receptor antagonist (Ki = 3 nM). Lacks the disruptive effect of spiperone on animal behaviour. (Chemical Entities of Biological Interest Ontology, CHEBI_64207)
Link: https://dgidb.org/results?searchType=drug&searchTerms=SPIRAMIDE
Set type: drug
Association: protein-drug associations by data aggregation and curation
Measurement: association by data aggregation

Genes (6):
HTR2B, HTR2C, HTR2A, CYP2D6, NFE2L2, AR
